Organism: Drosophila melanogaster
Source: FlyBase gene groups

Isoprenyl pyrophosphate synthases (IPPS) (6):
- qm (quemao)
- Fpps (Farnesyl pyrophosphate synthase)
- Pdss2 (Decaprenyl diphosphate synthase subunit 2)
- qless (qless)
- Tango14 (Transport and Golgi organization 14)
- Dhdds (Dehydrodolichyl diphosphate synthase subunit)

Aromatic prenyltransferases (APTF) (3):
Coq2, heix, Cox10

Protein prenyltransferases (PPTF) (6):
betaggt-I Fnta Fntb RabGGTa RabGGTb temp

Gene group: Prenyltransferases (PTF)
Identifier: FBgg0001118
Parent terms: subgroup of Alkyl or aryl (non-methyl) transferases (AAT)
Child terms with annotated genes: Isoprenyl pyrophosphate synthases (IPPS) (6); Aromatic prenyltransferases (APTF) (3); Protein prenyltransferases (PPTF) (6)
